Phenotype: metal resistance: decreased (copper(II) sulfate)
Species: Saccharomyces cerevisiae S288C
Database: Saccharomyces Genome Database phenotype annotations
Parent terms: is a metal resistance: decreased

Genes whose perturbation gives this phenotype (353):
- ABP1: overexpression, systematic mutation set, exacerbates toxicity PMID:27693355
- ACS2: overexpression, systematic mutation set, exacerbates toxicity PMID:27693355
- ADR1: overexpression, systematic mutation set, exacerbates toxicity PMID:27693355
- AFI1: overexpression, systematic mutation set, exacerbates toxicity PMID:27693355
- AFT1: overexpression, systematic mutation set, exacerbates toxicity PMID:27693355
- AFT2: overexpression, systematic mutation set, exacerbates toxicity PMID:27693355
- AGA2: null, large-scale survey, strong phenotype PMID:15886332
- AIM44: overexpression, systematic mutation set, exacerbates toxicity PMID:27693355
- AKR1 (palmitoyltransferase AKR1): null, large-scale survey, strong phenotype PMID:15886332
- ALD3: null, large-scale survey, strong phenotype PMID:15886332
- ALR1: overexpression, systematic mutation set, exacerbates toxicity PMID:27693355
- ALR2: overexpression, systematic mutation set, exacerbates toxicity PMID:27693355
- ALY1: overexpression, systematic mutation set, exacerbates toxicity PMID:27693355
- AMN1: overexpression, systematic mutation set, exacerbates toxicity PMID:27693355
- AMS1: null, large-scale survey, strong phenotype PMID:15886332
- ANY1: overexpression, systematic mutation set, exacerbates toxicity PMID:27693355
- APM2: overexpression, systematic mutation set, exacerbates toxicity PMID:27693355
- AQY2: null, large-scale survey, strong phenotype PMID:15886332
- ARG1: null, large-scale survey, strong phenotype PMID:15886332
- ARN1 (siderophore transporter): null, large-scale survey, strong phenotype PMID:15886332; null, large-scale survey, weak phenotype PMID:15886332
- ARN2 (siderophore transporter): null, large-scale survey, strong phenotype PMID:15886332
- ASF1: reduction of function, systematic mutation set PMID:34663920
- ASH1: overexpression, systematic mutation set, exacerbates toxicity PMID:27693355
- ASM4: overexpression, systematic mutation set, exacerbates toxicity PMID:27693355
- AZF1: overexpression, systematic mutation set, exacerbates toxicity PMID:27693355
- BAG7: null, large-scale survey, strong phenotype PMID:15886332
- BAS1: overexpression, systematic mutation set, exacerbates toxicity PMID:27693355
- BBP1: overexpression, systematic mutation set, exacerbates toxicity PMID:27693355
- BCK2: overexpression, systematic mutation set, exacerbates toxicity PMID:27693355
- BEM3: overexpression, systematic mutation set, exacerbates toxicity PMID:27693355
- BIK1: overexpression, systematic mutation set, exacerbates toxicity PMID:27693355
- BIM1: overexpression, systematic mutation set, exacerbates toxicity PMID:27693355; reduction of function, systematic mutation set PMID:34663920
- BNI4: overexpression, systematic mutation set, exacerbates toxicity PMID:27693355
- BOI2: overexpression, systematic mutation set, exacerbates toxicity PMID:27693355
- BUD8: overexpression, systematic mutation set, exacerbates toxicity PMID:27693355
- CBF2: overexpression, systematic mutation set, exacerbates toxicity PMID:27693355
- CCC1: overexpression, systematic mutation set, exacerbates toxicity PMID:27693355
- CCC2: null, large-scale survey, strong phenotype PMID:15886332
- CDC13: overexpression, systematic mutation set, exacerbates toxicity PMID:27693355
- CDC6: overexpression, systematic mutation set, exacerbates toxicity PMID:27693355
- CDH1: overexpression, systematic mutation set, exacerbates toxicity PMID:27693355
- CEX1: overexpression, systematic mutation set, exacerbates toxicity PMID:27693355
- CHD1 (chromatin-remodeling ATPase CHD1): reduction of function, systematic mutation set PMID:34663920
- CLA4: overexpression, systematic mutation set, exacerbates toxicity PMID:27693355
- CLB2: overexpression, systematic mutation set, exacerbates toxicity PMID:27693355
- CLB3: overexpression, systematic mutation set, exacerbates toxicity PMID:27693355
- CLB5: overexpression, systematic mutation set, exacerbates toxicity PMID:27693355
- CLB6: overexpression, systematic mutation set, exacerbates toxicity PMID:27693355
- COM2: overexpression, systematic mutation set, exacerbates toxicity PMID:27693355
- COQ4 (ubiquinone biosynthesis protein COQ4): overexpression, systematic mutation set, exacerbates toxicity PMID:27693355
- COT1: null, large-scale survey, strong phenotype PMID:15886332
- CPS1: null, large-scale survey, strong phenotype PMID:15886332
- CRM1: overexpression, systematic mutation set, exacerbates toxicity PMID:27693355
- CRR1: null, large-scale survey, strong phenotype PMID:15886332
- CRS5: null, large-scale survey, strong phenotype PMID:15886332
- CSC1: overexpression, systematic mutation set, exacerbates toxicity PMID:27693355
- CTR1: null, large-scale survey, strong phenotype PMID:15886332
- CUP2: null, homozygous diploid, systematic mutation set, effective concentration (EC) 10 with growth inhibition greater than or equal to 80% PMID:18437200
- CWP1: null, large-scale survey, strong phenotype PMID:15886332
- DAT1: overexpression, systematic mutation set, exacerbates toxicity PMID:27693355
- DBF2: reduction of function, systematic mutation set PMID:34663920
- DLD2: null, large-scale survey, strong phenotype PMID:15886332
- DMA1 (ubiquitin-conjugating protein DMA1): overexpression, systematic mutation set, exacerbates toxicity PMID:27693355
- DRE2: overexpression, systematic mutation set, exacerbates toxicity PMID:27693355
- DUR12: overexpression, systematic mutation set, exacerbates toxicity PMID:27693355
- ECL1: null, large-scale survey, strong phenotype PMID:15886332
- ECM22: overexpression, systematic mutation set, exacerbates toxicity PMID:27693355
- ECM23: overexpression, systematic mutation set, exacerbates toxicity PMID:27693355
- ECM25: overexpression, systematic mutation set, exacerbates toxicity PMID:27693355
- ERG11: overexpression, systematic mutation set, exacerbates toxicity PMID:27693355
- ESL2: overexpression, systematic mutation set, exacerbates toxicity PMID:27693355
- FAD1: overexpression, systematic mutation set, exacerbates toxicity PMID:27693355
- FET3: null, large-scale survey, strong phenotype PMID:15886332
- FET4: null, large-scale survey, strong phenotype PMID:15886332
- FHL1: overexpression, systematic mutation set, exacerbates toxicity PMID:27693355
- FKH1: overexpression, systematic mutation set, exacerbates toxicity PMID:27693355
- FKH2 (forkhead family transcription factor FKH2): overexpression, systematic mutation set, exacerbates toxicity PMID:27693355
- FMP42: reduction of function, systematic mutation set PMID:34663920
- FMP48: null, large-scale survey, strong phenotype PMID:15886332
- FRE1: overexpression, systematic mutation set, exacerbates toxicity PMID:27693355
- FRE2: null, large-scale survey, strong phenotype PMID:15886332; overexpression, systematic mutation set, exacerbates toxicity PMID:27693355
- FRE3: overexpression, systematic mutation set, exacerbates toxicity PMID:27693355
- FRE6: null, large-scale survey, strong phenotype PMID:15886332
- FRE7: null, large-scale survey, strong phenotype PMID:15886332
- FRK1: overexpression, systematic mutation set, exacerbates toxicity PMID:27693355
- FTH1: null, large-scale survey, strong phenotype PMID:15886332
- FTR1: null, large-scale survey, strong phenotype PMID:15886332
- FZF1: overexpression, systematic mutation set, exacerbates toxicity PMID:27693355
- GAL4: overexpression, systematic mutation set, exacerbates toxicity PMID:27693355
- GCN4: overexpression, systematic mutation set, exacerbates toxicity PMID:27693355
- GDB1: null, large-scale survey, strong phenotype PMID:15886332
- GEF1 (Gef1p): overexpression, systematic mutation set, exacerbates toxicity PMID:27693355
- GET2 (GET complex subunit GET2): null, classical genetics PMID:34780541
- GET3: null, classical genetics PMID:34780541
- GET4: null, classical genetics PMID:34780541
- GIP2 (Gip2p): overexpression, systematic mutation set, exacerbates toxicity PMID:27693355
- GIP3: overexpression, systematic mutation set, exacerbates toxicity PMID:27693355
- GMC1: overexpression, systematic mutation set, exacerbates toxicity PMID:27693355
- GPG1: null, large-scale survey, strong phenotype PMID:15886332
- GPH1: null, large-scale survey, strong phenotype PMID:15886332
- GRR1: overexpression, systematic mutation set, exacerbates toxicity PMID:27693355
- GRX3 (monothiol glutaredoxin GRX3): overexpression, systematic mutation set, exacerbates toxicity PMID:27693355
- GRX4 (monothiol glutaredoxin GRX4): null, large-scale survey, weak phenotype PMID:15886332; null, large-scale survey, strong phenotype PMID:15886332
- GTA1 (Gta1p): overexpression, systematic mutation set, exacerbates toxicity PMID:27693355
- HAA1: overexpression, systematic mutation set, exacerbates toxicity PMID:27693355
- HEH2: overexpression, systematic mutation set, exacerbates toxicity PMID:27693355
- HEL1: overexpression, systematic mutation set, exacerbates toxicity PMID:27693355
- HIS1: unspecified, classical genetics, also sensitive to cobalt and nickel; sensitivity affected by pH PMID:10438744
- HIS2: unspecified, classical genetics, also sensitive to cobalt and nickel; sensitivity affected by pH PMID:10438744
- HIS3: unspecified, classical genetics, also sensitive to cobalt and nickel; sensitivity affected by pH PMID:10438744
- HIS4: unspecified, classical genetics, also sensitive to cobalt and nickel; sensitivity affected by pH PMID:10438744
- HIS5: unspecified, classical genetics, also sensitive to cobalt and nickel; sensitivity affected by pH PMID:10438744
- HIS6: unspecified, classical genetics, also sensitive to cobalt and nickel; sensitivity affected by pH PMID:10438744
- HIS7 (imidazoleglycerol-phosphate synthase): unspecified, classical genetics, also sensitive to cobalt and nickel; sensitivity affected by pH PMID:10438744
- HLR1: overexpression, systematic mutation set, exacerbates toxicity PMID:27693355
- HMLALPHA2: overexpression, systematic mutation set, exacerbates toxicity PMID:27693355
- HOF1: overexpression, systematic mutation set, exacerbates toxicity PMID:27693355
- HOS1 (histone deacetylase): overexpression, systematic mutation set, exacerbates toxicity PMID:27693355
- HRD1: overexpression, systematic mutation set, exacerbates toxicity PMID:27693355
- HRD3: overexpression, systematic mutation set, exacerbates toxicity PMID:27693355
- HRP1: overexpression, systematic mutation set, exacerbates toxicity PMID:27693355
- HSF1: overexpression, systematic mutation set, exacerbates toxicity PMID:27693355
- HSP12: null, large-scale survey, weak phenotype PMID:15886332; null, large-scale survey, strong phenotype PMID:15886332
- HUL5: overexpression, systematic mutation set, exacerbates toxicity PMID:27693355
- HXK1 (hexokinase 1): null, large-scale survey, strong phenotype PMID:15886332
- IAI11: overexpression, systematic mutation set, exacerbates toxicity PMID:27693355
- ICS2: overexpression, systematic mutation set, exacerbates toxicity PMID:27693355
- IKS1: overexpression, systematic mutation set, exacerbates toxicity PMID:27693355
- ILV2 (acetolactate synthase catalytic subunit): overexpression, systematic mutation set, exacerbates toxicity PMID:27693355
- IME1: overexpression, systematic mutation set, exacerbates toxicity PMID:27693355
- INM1: overexpression, systematic mutation set, exacerbates toxicity PMID:27693355
- INO80 (chromatin-remodeling ATPase INO80): null, classical genetics PMID:39853180
- IPT1: overexpression, systematic mutation set, exacerbates toxicity PMID:27693355
- IRC7: null, large-scale survey, strong phenotype PMID:15886332
- ISF1: overexpression, systematic mutation set, exacerbates toxicity PMID:27693355
- ISU2: null, large-scale survey, strong phenotype PMID:15886332
- ITT1: overexpression, systematic mutation set, exacerbates toxicity PMID:27693355
- IVY1: overexpression, systematic mutation set, exacerbates toxicity PMID:27693355
- IZH4: overexpression, systematic mutation set, exacerbates toxicity PMID:27693355
- JNM1 (Jnm1p): overexpression, systematic mutation set, exacerbates toxicity PMID:27693355
- KAP120 (karyopherin KAP120): overexpression, systematic mutation set, exacerbates toxicity PMID:27693355
- KAP122: overexpression, systematic mutation set, exacerbates toxicity PMID:27693355
- KAP123: overexpression, systematic mutation set, exacerbates toxicity PMID:27693355
- KAP95: overexpression, systematic mutation set, exacerbates toxicity PMID:27693355
- KAR1: overexpression, systematic mutation set, exacerbates toxicity PMID:27693355
- KAR9: overexpression, systematic mutation set, exacerbates toxicity PMID:27693355
- KEX2: overexpression, systematic mutation set, exacerbates toxicity PMID:27693355
- KIN2: overexpression, systematic mutation set, exacerbates toxicity PMID:27693355
- KIP1: overexpression, systematic mutation set, exacerbates toxicity PMID:27693355
- KIP3: overexpression, systematic mutation set, exacerbates toxicity PMID:27693355
- LEU1: null, large-scale survey, strong phenotype PMID:15886332
- LHP1 (tRNA maturation protein LHP1): reduction of function, systematic mutation set PMID:34663920
- LSB3: overexpression, systematic mutation set, exacerbates toxicity PMID:27693355
- LSG1: overexpression, systematic mutation set, exacerbates toxicity PMID:27693355
- MAC1: overexpression, systematic mutation set, exacerbates toxicity PMID:27693355
- MAL31: overexpression, systematic mutation set, exacerbates toxicity PMID:27693355
- MBP1: overexpression, systematic mutation set, exacerbates toxicity PMID:27693355
- MCD4: overexpression, systematic mutation set, exacerbates toxicity PMID:27693355
- MET32: overexpression, systematic mutation set, exacerbates toxicity PMID:27693355
- MHO1: overexpression, systematic mutation set, exacerbates toxicity PMID:27693355
- MHP1: overexpression, systematic mutation set, exacerbates toxicity PMID:27693355
- MIP6 (Mip6p): overexpression, systematic mutation set, exacerbates toxicity PMID:27693355
- MLF3: overexpression, systematic mutation set, exacerbates toxicity PMID:27693355
- MME1: overexpression, systematic mutation set, exacerbates toxicity PMID:27693355
- MNL2: overexpression, systematic mutation set, exacerbates toxicity PMID:27693355
- MNN4: overexpression, systematic mutation set, exacerbates toxicity PMID:27693355
- MOT3: overexpression, systematic mutation set, exacerbates toxicity PMID:27693355
- MPH1: overexpression, systematic mutation set, exacerbates toxicity PMID:27693355
- MRS4: null, large-scale survey, strong phenotype PMID:15886332
- MSC1: null, large-scale survey, strong phenotype PMID:15886332
- MSG5 (tyrosine/serine/threonine protein phosphatase MSG5): overexpression, systematic mutation set, exacerbates toxicity PMID:27693355
- MSI1: overexpression, systematic mutation set, exacerbates toxicity PMID:27693355
- MSN1: overexpression, systematic mutation set, exacerbates toxicity PMID:27693355
- MSN5: overexpression, systematic mutation set, exacerbates toxicity PMID:27693355
- MYG1 (Myg1p): null, large-scale survey, strong phenotype PMID:15886332
- MYO2: overexpression, systematic mutation set, exacerbates toxicity PMID:27693355
- NDC1: overexpression, systematic mutation set, exacerbates toxicity PMID:27693355
- NDD1: overexpression, systematic mutation set, exacerbates toxicity PMID:27693355
- NDJ1: overexpression, systematic mutation set, exacerbates toxicity PMID:27693355
- NDT80: null, large-scale survey, strong phenotype PMID:15886332; overexpression, systematic mutation set, exacerbates toxicity PMID:27693355
- NEW1: reduction of function, systematic mutation set PMID:34663920
- NFI1: overexpression, systematic mutation set, exacerbates toxicity PMID:27693355
- NMD5: overexpression, systematic mutation set, exacerbates toxicity PMID:27693355
- NOC2: overexpression, systematic mutation set, exacerbates toxicity PMID:27693355
- NUP42: overexpression, systematic mutation set, exacerbates toxicity PMID:27693355
- NVJ2: reduction of function, systematic mutation set PMID:34663920
- OCA2: overexpression, systematic mutation set, exacerbates toxicity PMID:27693355
- OCH1 (initiation-specific alpha-1,6-mannosyltransferase): null, homozygous diploid, systematic mutation set, effective concentration (EC) 10 with growth inhibition greater than or equal to 80% PMID:18437200
- OM45: null, large-scale survey, strong phenotype PMID:15886332
- OPT2: null, large-scale survey, strong phenotype PMID:15886332
- OYE3: null, large-scale survey, strong phenotype PMID:15886332
- PAL1: overexpression, systematic mutation set, exacerbates toxicity PMID:27693355
- PAP1: overexpression, systematic mutation set, exacerbates toxicity PMID:27693355
- PCA1: null, classical genetics PMID:7754711
- PDE2: overexpression, systematic mutation set, exacerbates toxicity PMID:27693355
- PDR18: null, classical genetics PMID:21831043
- PEP12: null, large-scale survey, strong phenotype PMID:15886332; null, large-scale survey, weak phenotype PMID:15886332
- PFU1: overexpression, systematic mutation set, exacerbates toxicity PMID:27693355
- PGD1: overexpression, systematic mutation set, exacerbates toxicity PMID:27693355
- PHD1: overexpression, systematic mutation set, exacerbates toxicity PMID:27693355
- PHO84: overexpression, systematic mutation set, exacerbates toxicity PMID:27693355
- PHO87: overexpression, systematic mutation set, exacerbates toxicity PMID:27693355
- PIC2: null, large-scale survey, strong phenotype PMID:15886332
- PIL1: reduction of function, systematic mutation set PMID:34663920
- PMR1: overexpression, systematic mutation set, exacerbates toxicity PMID:27693355
- POT1: null, large-scale survey, strong phenotype PMID:15886332
- PPR1: overexpression, systematic mutation set, exacerbates toxicity PMID:27693355
- PPZ1: overexpression, systematic mutation set, exacerbates toxicity PMID:27693355
- PPZ2: overexpression, systematic mutation set, exacerbates toxicity PMID:27693355
- PRK1: overexpression, systematic mutation set, exacerbates toxicity PMID:27693355
- PRR2: overexpression, systematic mutation set, exacerbates toxicity PMID:27693355
- PRT1: overexpression, systematic mutation set, exacerbates toxicity PMID:27693355
- PSP1: overexpression, systematic mutation set, exacerbates toxicity PMID:27693355
- PTH2: overexpression, systematic mutation set, exacerbates toxicity PMID:27693355
- PTK2 (protein kinase PTK2): overexpression, systematic mutation set, exacerbates toxicity PMID:27693355
- PUS4: overexpression, systematic mutation set, exacerbates toxicity PMID:27693355
- RAD53: overexpression, systematic mutation set, exacerbates toxicity PMID:27693355
- RAP1: overexpression, systematic mutation set, exacerbates toxicity PMID:27693355
- RBS1: null, large-scale survey, strong phenotype PMID:15886332; overexpression, systematic mutation set, exacerbates toxicity PMID:27693355
- RCN2: overexpression, systematic mutation set, exacerbates toxicity PMID:27693355
- REE1: null, large-scale survey, strong phenotype PMID:15886332
- REG1: overexpression, systematic mutation set, exacerbates toxicity PMID:27693355
- REX3: null, large-scale survey, strong phenotype PMID:15886332
- RGA1: overexpression, systematic mutation set, exacerbates toxicity PMID:27693355
- RHO2: overexpression, systematic mutation set, exacerbates toxicity PMID:27693355
- RIM15: reduction of function, systematic mutation set PMID:34663920
- RIP1 (ubiquinol--cytochrome-c reductase catalytic subunit RIP1): null, large-scale survey, strong phenotype PMID:15886332
- RLM1: overexpression, systematic mutation set, exacerbates toxicity PMID:27693355
- ROY1: overexpression, systematic mutation set, exacerbates toxicity PMID:27693355
- RPH1: overexpression, systematic mutation set, exacerbates toxicity PMID:27693355
- RPN4: overexpression, systematic mutation set, exacerbates toxicity PMID:27693355
- RRF1: null, large-scale survey, strong phenotype PMID:15886332
- RRN3: overexpression, systematic mutation set, exacerbates toxicity PMID:27693355
- RRT16: overexpression, systematic mutation set, exacerbates toxicity PMID:27693355
- RSC3: overexpression, systematic mutation set, exacerbates toxicity PMID:27693355
- RSC8 (Rsc8p): overexpression, systematic mutation set, exacerbates toxicity PMID:27693355
- RSP5 (NEDD4 family E3 ubiquitin-protein ligase): overexpression, systematic mutation set, exacerbates toxicity PMID:27693355
- RTK1: overexpression, systematic mutation set, exacerbates toxicity PMID:27693355
- RTT101 (cullin RTT101): overexpression, systematic mutation set, exacerbates toxicity PMID:27693355
- SAP185: overexpression, systematic mutation set, exacerbates toxicity PMID:27693355
- SAT4 (serine/threonine protein kinase SAT4): reduction of function, systematic mutation set PMID:34663920
- SCD5: overexpression, systematic mutation set, exacerbates toxicity PMID:27693355
- SDH7: overexpression, systematic mutation set, exacerbates toxicity PMID:27693355
- SEC12: overexpression, systematic mutation set, exacerbates toxicity PMID:27693355
- SEC28: overexpression, systematic mutation set, exacerbates toxicity PMID:27693355
- SEC61 (translocon subunit SEC61): overexpression, systematic mutation set, exacerbates toxicity PMID:27693355
- SED5: overexpression, systematic mutation set, exacerbates toxicity PMID:27693355
- SEG1: overexpression, systematic mutation set, exacerbates toxicity PMID:27693355
- SEN15: overexpression, systematic mutation set, exacerbates toxicity PMID:27693355
- SEO1: overexpression, systematic mutation set, exacerbates toxicity PMID:27693355
- SET4: overexpression, systematic mutation set, exacerbates toxicity PMID:27693355
- SFA1: null, large-scale survey, strong phenotype PMID:15886332
- SFB3 (Sfb3p): overexpression, systematic mutation set, exacerbates toxicity PMID:27693355
- SFI1: overexpression, systematic mutation set, exacerbates toxicity PMID:27693355
- SIT1: null, large-scale survey, strong phenotype PMID:15886332
- SKG6: overexpression, systematic mutation set, exacerbates toxicity PMID:27693355
- SKN7: overexpression, systematic mutation set, exacerbates toxicity PMID:27693355
- SKP2: overexpression, systematic mutation set, exacerbates toxicity PMID:27693355
- SKY1: reduction of function, systematic mutation set PMID:34663920
- SLA1: reduction of function, systematic mutation set PMID:34663920
- SLF1: null, classical genetics, no growth at 2.4 mM CuSO4; able to grow at 1.0 mM CuSO4 PMID:8628314; overexpression, systematic mutation set, exacerbates toxicity PMID:27693355
- SLG1: overexpression, systematic mutation set, exacerbates toxicity PMID:27693355
- SLI15 (Sli15p): overexpression, systematic mutation set, exacerbates toxicity PMID:27693355
- SLM1: overexpression, systematic mutation set, exacerbates toxicity PMID:27693355
- SLM2: overexpression, systematic mutation set, exacerbates toxicity PMID:27693355
- SLY41: overexpression, systematic mutation set, exacerbates toxicity PMID:27693355
- SMA2: overexpression, systematic mutation set, exacerbates toxicity PMID:27693355
- SMF2: overexpression, systematic mutation set, exacerbates toxicity PMID:27693355
- SMF3: null, large-scale survey, strong phenotype PMID:15886332
- SMP1: overexpression, systematic mutation set, exacerbates toxicity PMID:27693355
- SNO4: null, large-scale survey, strong phenotype PMID:15886332
- SNT1: overexpression, systematic mutation set, exacerbates toxicity PMID:27693355
- SPC110: overexpression, systematic mutation set, exacerbates toxicity PMID:27693355
- SPC72: overexpression, systematic mutation set, exacerbates toxicity PMID:27693355
- SPI1: null, large-scale survey, strong phenotype PMID:15886332
- SPO23: overexpression, systematic mutation set, exacerbates toxicity PMID:27693355
- SPO77: overexpression, systematic mutation set, exacerbates toxicity PMID:27693355
- SPT23: overexpression, systematic mutation set, exacerbates toxicity PMID:27693355
- SQS1: overexpression, systematic mutation set, exacerbates toxicity PMID:27693355
- SRS2: overexpression, systematic mutation set, exacerbates toxicity PMID:27693355
- SSK1: overexpression, systematic mutation set, exacerbates toxicity PMID:27693355
- SSK22: overexpression, systematic mutation set, exacerbates toxicity PMID:27693355
- STE4: overexpression, systematic mutation set, exacerbates toxicity PMID:27693355
- STE5: overexpression, systematic mutation set, exacerbates toxicity PMID:27693355
- STN1: overexpression, systematic mutation set, exacerbates toxicity PMID:27693355
- STP3: overexpression, systematic mutation set, exacerbates toxicity PMID:27693355
- STP4: null, large-scale survey, strong phenotype PMID:15886332
- SUB1: overexpression, systematic mutation set, exacerbates toxicity PMID:27693355
- SUM1: overexpression, systematic mutation set, exacerbates toxicity PMID:27693355
- SUR1: overexpression, systematic mutation set, exacerbates toxicity PMID:27693355
- SWA2: overexpression, systematic mutation set, exacerbates toxicity PMID:27693355
- SWH1: overexpression, systematic mutation set, exacerbates toxicity PMID:27693355
- SWI5: overexpression, systematic mutation set, exacerbates toxicity PMID:27693355
- SYP1: overexpression, systematic mutation set, exacerbates toxicity PMID:27693355
- TAT1: overexpression, systematic mutation set, exacerbates toxicity PMID:27693355
- TBF1: overexpression, systematic mutation set, exacerbates toxicity PMID:27693355
- TDA11: overexpression, systematic mutation set, exacerbates toxicity PMID:27693355
- TDA4: null, classical genetics PMID:26752183
- TDA9: overexpression, systematic mutation set, exacerbates toxicity PMID:27693355
- TFS1: null, large-scale survey, strong phenotype PMID:15886332
- TGL5: overexpression, systematic mutation set, exacerbates toxicity PMID:27693355
- TIF4631: overexpression, systematic mutation set, exacerbates toxicity PMID:27693355
- TIF4632: overexpression, systematic mutation set, exacerbates toxicity PMID:27693355
- TIS11: null, large-scale survey, strong phenotype PMID:15886332; overexpression, systematic mutation set, exacerbates toxicity PMID:27693355
- TOD6: overexpression, systematic mutation set, exacerbates toxicity PMID:27693355
- TPK1 (cAMP-dependent protein kinase catalytic subunit TPK1): reduction of function, systematic mutation set PMID:34663920
- TPK2: overexpression, systematic mutation set, exacerbates toxicity PMID:27693355
- TPK3 (cAMP-dependent protein kinase catalytic subunit TPK3): overexpression, systematic mutation set, exacerbates toxicity PMID:27693355
- TRM11: overexpression, systematic mutation set, exacerbates toxicity PMID:27693355
- TUB2: overexpression, systematic mutation set, exacerbates toxicity PMID:27693355
- UBP7: overexpression, systematic mutation set, exacerbates toxicity PMID:27693355
- UBX7: overexpression, systematic mutation set, exacerbates toxicity PMID:27693355
- UCC1: overexpression, systematic mutation set, exacerbates toxicity PMID:27693355
- ULP1: overexpression, systematic mutation set, exacerbates toxicity PMID:27693355
- VHS1: overexpression, systematic mutation set, exacerbates toxicity PMID:27693355
- VHS2: overexpression, systematic mutation set, exacerbates toxicity PMID:27693355
- VIK1: overexpression, systematic mutation set, exacerbates toxicity PMID:27693355
- VMA13 (H(+)-transporting V1 sector ATPase subunit H): null, large-scale survey, strong phenotype PMID:15886332
- VMR1: null, large-scale survey, strong phenotype PMID:15886332
- VPH1: overexpression, systematic mutation set, exacerbates toxicity PMID:27693355
- VPS20 (ESCRT-III subunit protein VPS20): overexpression, systematic mutation set, exacerbates toxicity PMID:27693355
- VPS27: overexpression, systematic mutation set, exacerbates toxicity PMID:27693355
- VPS74: reduction of function, systematic mutation set PMID:34663920
- WHI4: overexpression, systematic mutation set, exacerbates toxicity PMID:27693355
- WHI5 (transcriptional repressor WHI5): overexpression, systematic mutation set, exacerbates toxicity PMID:27693355
- WWM1: overexpression, systematic mutation set, exacerbates toxicity PMID:27693355
- YBL029W: overexpression, systematic mutation set, exacerbates toxicity PMID:27693355
- YCK1: overexpression, systematic mutation set, exacerbates toxicity PMID:27693355
- YDL012C: overexpression, systematic mutation set, exacerbates toxicity PMID:27693355
- YDR124W: overexpression, systematic mutation set, exacerbates toxicity PMID:27693355
- YDR222W: overexpression, systematic mutation set, exacerbates toxicity PMID:27693355
- YFH1: null, classical genetics PMID:9271239; overexpression, systematic mutation set, exacerbates toxicity PMID:27693355
- YGL165C: null, homozygous diploid, systematic mutation set, effective concentration (EC) 10 with growth inhibition greater than or equal to 80% PMID:18437200
- YGR182C: null, large-scale survey, strong phenotype PMID:15886332
- YHL008C: overexpression, systematic mutation set, exacerbates toxicity PMID:27693355
- YHR131C: overexpression, systematic mutation set, exacerbates toxicity PMID:27693355
- YIL055C: overexpression, systematic mutation set, exacerbates toxicity PMID:27693355
- YJR096W: null, large-scale survey, strong phenotype PMID:15886332
- YLR001C: overexpression, systematic mutation set, exacerbates toxicity PMID:27693355
- YLR126C: null, large-scale survey, strong phenotype PMID:15886332
- YMD8: overexpression, systematic mutation set, exacerbates toxicity PMID:27693355
- YML018C: overexpression, systematic mutation set, exacerbates toxicity PMID:27693355
- YML082W: overexpression, systematic mutation set, exacerbates toxicity PMID:27693355
- YML083C: overexpression, systematic mutation set, exacerbates toxicity PMID:27693355
- YND1: overexpression, systematic mutation set, exacerbates toxicity PMID:27693355
- YOR062C: null, large-scale survey, strong phenotype PMID:15886332
- YOR296W: overexpression, systematic mutation set, exacerbates toxicity PMID:27693355
- YOR338W: null, large-scale survey, strong phenotype PMID:15886332; overexpression, systematic mutation set, exacerbates toxicity PMID:27693355
- YOR364W: null, large-scale survey, strong phenotype PMID:15886332
- YOX1: overexpression, systematic mutation set, exacerbates toxicity PMID:27693355
- YPC1: overexpression, systematic mutation set, exacerbates toxicity PMID:27693355
- YPK1: reduction of function, systematic mutation set PMID:34663920
- YUR1: overexpression, systematic mutation set, exacerbates toxicity PMID:27693355
